Microtus oregoni: curated Gene Ontology annotations
Source: UniProt-GOA
Evidence codes: ISS sequence or structural similarity

mitochondrial inner membrane (cellular component, GO:0005743)
- MT-CYB (Cytochrome b): located in, ISS
